Organism: Homo sapiens
Source: Harmonizome dataset Biocarta Pathways
Set type: pathway
Association: protein-pathway associations from curated pathways
Measurement: association by literature curation

Genes (7):
- MBTPS2 (membrane bound transcription factor peptidase, site 2)
- SCAP (SREBF chaperone)
- HMGCS1 (3-hydroxy-3-methylglutaryl-CoA synthase 1)
- SREBF1 (sterol regulatory element binding transcription factor 1)
- MBTPS1 (membrane bound transcription factor peptidase, site 1)
- LDLR (low density lipoprotein receptor)
- SREBF2 (sterol regulatory element binding transcription factor 2)

Gene list: srebp control of lipid synthesis
Link: http://cgap.nci.nih.gov/Pathways/BioCarta/h_s1pPathway
